microRNA set: TERF2IP
Species: Homo sapiens
Database: miEAA, NPInter mature

microRNAs (84):
hsa-miR-100-5p, hsa-miR-101-3p, hsa-miR-103a-2-5p, hsa-miR-107, hsa-miR-1179, hsa-miR-1236-3p, hsa-miR-124-3p, hsa-miR-1246, hsa-miR-1275, hsa-miR-1289, hsa-miR-1305, hsa-miR-141-3p, hsa-miR-184, hsa-miR-1914-3p, hsa-miR-200b-3p, hsa-miR-200c-3p, hsa-miR-2054, hsa-miR-23a-3p, hsa-miR-23b-3p, hsa-miR-28-3p, hsa-miR-29a-3p, hsa-miR-3065-3p, hsa-miR-3120-3p, hsa-miR-3139, hsa-miR-3142,
hsa-miR-3143, hsa-miR-3145-3p, hsa-miR-3146, hsa-miR-3155a, hsa-miR-3156-5p, hsa-miR-3198, hsa-miR-330-3p, hsa-miR-338-3p, hsa-miR-374b-3p, hsa-miR-421, hsa-miR-4261, hsa-miR-4272, hsa-miR-4274, hsa-miR-4294, hsa-miR-4309, hsa-miR-4310, hsa-miR-466, hsa-miR-495-3p, hsa-miR-505-3p, hsa-miR-513a-3p, hsa-miR-515-3p, hsa-miR-517-5p, hsa-miR-518d-3p, hsa-miR-518e-3p, hsa-miR-518f-3p,
hsa-miR-519a-3p, hsa-miR-519b-3p, hsa-miR-519c-3p, hsa-miR-519e-3p, hsa-miR-520c-3p, hsa-miR-520d-3p, hsa-miR-520g-3p, hsa-miR-520h, hsa-miR-522-3p, hsa-miR-523-3p, hsa-miR-524-3p, hsa-miR-526a-5p, hsa-miR-548a-3p, hsa-miR-548e-3p, hsa-miR-548f-3p, hsa-miR-548o-3p, hsa-miR-548p, hsa-miR-551b-3p, hsa-miR-561-3p, hsa-miR-570-3p, hsa-miR-574-3p, hsa-miR-590-3p, hsa-miR-601, hsa-miR-607, hsa-miR-625-3p,
hsa-miR-637, hsa-miR-644a, hsa-miR-655-3p, hsa-miR-671-3p, hsa-miR-708-3p, hsa-miR-802, hsa-miR-888-3p, hsa-miR-9-3p, hsa-miR-93-3p
